Organism: Homo sapiens
Source: ChEA3 tissue library, fibroblast
Content: genes co-expressed with the factor in samples of this tissue

Co-expressed genes (300):
LHX5, TMEM114, POU3F1, CACNG7, LARGE2, PRR36, CYP4F22, COL26A1, SYNDIG1L, ADRA2B, ZIC2, PRSS8, PCDH1, LY6L, UNC5A, RP11-544M22.13, GPRIN2, BTBD17, KCNQ2, GRIK5, TMEFF1, CGN, CDH1, GDPD2, ACTN3,
CLDN6, RP11-216L13.16, FGFBP3, EPHA1, SYT3, KCNK5, CHGA, PTPRZ1, NLGN4X, FAM163B, TMEM278, HCN4, SLC16A1, DAZL, SPTBN2, IGSF9B, LRRN1, ERBB2, PRKCG, CYP2S1, MMP25, OPTC, VANGL2, ALPL, IGLON5,
CACNA2D2, LSR, CENPVL3, CDX4, IGDCC3, NECTIN1, NKAIN1, EPHA8, CBX2, UGT3A2, RIMS4, JPH4, KLHDC7A, CD24, GPR25, RCOR2, WNK2, SALL2, TMEM151B, CNMD, YBX2, GPC3, DENND1C, GPR139, SPINT1,
CUZD1, SLC29A1, GPC4, LPCAT1, NXPH2, AP1M2, KIRREL2, N4BP3, WSCD1, AC243734.1, HMX2, GLDC, PHC1, SEMA5B, SSTR3, GPC2, CCDC177, IGSF9, HPN, CHST4, PLPPR3, LINGO1, MFSD6L, RNF44, KIF21B,
CRYBG2, ANO9, EPHX3, LHFPL4, IGSF21, AIF1L, RP11-392E22.3, FGFR2, CELSR3, CDH3, VRTN, SORL1, GAL3ST3, KDR, CBLC, CRB2, CACNG5, GALNT17, PALM3, KNDC1, HTR1A, PODXL, AKAP1, ST14, MAL2,
CXADR, DDR1, SINHCAF, GABRB3, HTR7, SLC7A8, MEGF10, HSD11B2, SBK1, OLFM1, SYT6, MAP7, SIT1, MYCN, UNC13A, PLA2G3, BHLHA9, TMEM125, SMPDL3B, ZFP42, DSG2, CAMKV, SLC7A3, PRSS50, TENT5B,
F11R, COL9A3, POLR3G, IQGAP2, MEX3A, ARHGAP45, PROKR2, FXYD6, FGFR4, NOTCH1, LRIG1, PROM1, OTX2, FRAS1, ENTREP2, ZSCAN10, PROKR1, HTR2C, CCDC88C, SNRPN, LRATD2, GH2, PNLIPRP2, SEMA4D, TAFA4,
NUP210, TRBV27, CDK18, ST6GALNAC3, CDC42BPG, KDF1, JPH3, CLDN7, CACNA1B, WFIKKN1, RP11-554D14.2, ST6GAL1, NELL2, GPR27, UGP2, SCG3, LCK, ADCY5, ZDHHC22, TJP3, NIPSNAP1, RAB11FIP4, FAM236A, PNMA3, MSX2P1,
FAM131B, LIN28A, STK26, AASS, DUSP16, GJA1, EIF4E1B, FOXD3, KRTCAP3, ADD2, LRRC61, LRRC4B, PHF21B, TNFRSF8, ADGRL2, ZBTB12, TUNAR, SCNN1A, SMO, IGF2BP3, FUT5, ANOS1, CRABP1, SOX13, GRID2,
RP11-547M24.1, VWDE, SLC16A9, MBTD1, PTPRF, RIMS3, GLT1D1, ATP1A3, SEMA4C, HMGCR, PRSS45P, ECEL1P1, RP11-554D14.4, CAMSAP3, IGSF1, CUX2, ORM2, USP44, TTLL12, APELA, XKR7, SCGB3A2, TTC9, GCNT2, GET1P1,
NMRK2, TCF3, DHCR24, CHST13, LIN28B, CCNB1IP1, B4GALNT3, PSIP1, SSC4D, BEND4, HAS3, BNIP3P9, PLEKHG4B, ADGRG5, FBN3, KIF26A, ESRP1, PDZD4, PTPRD, DSC2, NALF2, CGNL1, HOOK1, ATP11A, EMX1,
CPVL, AC018641.7, ROR1, ATP1A2, CELSR2, SLC45A3, FREM2, B3GNT7, KLHL23, GRB7, SEMA3G, ASTL, CRMP1, ANKRD24, JPH1, CACNA1H, SLC2A3, KCNG3, BCL9, RP5-875O13.7, SYT4, TRIM24, LL0XNC01-16G2.1, EFNA2, IGSF3

Transcription factor: FEZF1 (FEZ family zinc finger 1)
